# positive regulation of transforming growth factor beta receptor signaling pathway

Organism: Mus musculus
Source: Gene Ontology annotations
Aspect: biological process
Evidence codes: IBA biological aspect of ancestor; IDA direct assay; IEA electronic annotation; IGI genetic interaction; IMP mutant phenotype; ISO sequence orthology; ISS sequence or structural similarity

Any process that activates or increases the frequency, rate or extent of TGF-beta receptor signaling pathway activity.

Genes annotated directly (25):
- Axin1 (axin 1): acts upstream of or within, IDA PMID:16601693; IGI with Rnf111 PMID:16601693; IMP PMID:16601693
- Cdkn2b (cyclin dependent kinase inhibitor 2B): involved in, IEA
- Cited2 (Cbp/p300-interacting transactivator, with Glu/Asp-rich carboxy-terminal domain, 2): involved in, IDA PMID:16619037
- Crebbp (CREB binding protein): involved in, ISO
- Fermt1 (fermitin family member 1): involved in, IMP PMID:24681597
- Flcn (folliculin): acts upstream of or within, IMP (positively regulates transforming growth factor beta receptor signaling pathway) PMID:21258407 | involved in, IBA
- Furin (furin, paired basic amino acid cleaving enzyme): involved in, ISO
- Gipc1 (GIPC PDZ domain containing family, member 1): involved in, IDA PMID:11546783
- Got1 (glutamic-oxaloacetic transaminase 1, soluble): involved in, ISO; IEA
- Hipk2 (homeodomain interacting protein kinase 2): involved in, ISS; IEA; ISO
- Hsp90ab1 (heat shock protein 90 alpha (cytosolic), class B member 1): involved in, ISS; IEA
- Itga8 (integrin alpha 8): acts upstream of or within, IGI with Gdnf (positively regulates transforming growth factor beta receptor signaling pathway) PMID:17537792; IMP (positively regulates transforming growth factor beta receptor signaling pathway) PMID:17537792
- Lrg1 (leucine-rich alpha-2-glycoprotein 1): acts upstream of or within, IGI with Tgfb1 PMID:23868260 | involved in, ISO
- Myocd (myocardin): involved in, IDA PMID:16224064
- Npnt (nephronectin): acts upstream of or within, IMP (positively regulates transforming growth factor beta receptor signaling pathway) PMID:17537792
- Nrros (negative regulator of reactive oxygen species): involved in, IDA PMID:29909984
- Rnf111 (ring finger protein 111): acts upstream of or within, IDA PMID:16601693; IMP PMID:16601693 | involved in, IMP PMID:16601693; IBA
- Sdcbp (syndecan binding protein): involved in, ISS; IBA; IEA; ISO
- Slc2a10 (solute carrier family 2 (facilitated glucose transporter), member 10): acts upstream of or within, ISO
- Snw1 (SNW domain containing 1): involved in, ISS; ISO
- Stk11 (serine/threonine kinase 11): involved in, IMP PMID:18311138; IEA; ISO
- Tgfbr3 (transforming growth factor, beta receptor III): acts upstream of or within, IMP (positively regulates transforming growth factor beta receptor signaling pathway) PMID:25382630 | involved in, ISO; IEA
- Thbs1 (thrombospondin 1): involved in, IMP PMID:9657149; IEA; ISO
- Tsc22d1 (TSC22 domain family, member 1): involved in, ISS; ISO
- Zeb2 (zinc finger E-box binding homeobox 2): involved in, ISO

Genes annotated directly: involved in, IEA; ISO (8):
Cdkn1c, Adissp, Ing2, Ep300, Tgfb1i1, Twsg1, Men1, Smad4

Identifier: GO:0030511
Synonyms: positive regulation of TGF-beta receptor signaling pathway; positive regulation of TGFbeta receptor signaling pathway; positive regulation of transforming growth factor beta receptor signalling pathway; up regulation of transforming growth factor beta receptor signaling pathway; up-regulation of transforming growth factor beta receptor signaling pathway; upregulation of transforming growth factor beta receptor signaling pathway
Parent terms: is a regulation of transforming growth factor beta receptor signaling pathway; is a positive regulation of transmembrane receptor protein serine/threonine kinase signaling pathway; is a positive regulation of cellular response to transforming growth factor beta stimulus
Regulates: positively regulates transforming growth factor beta receptor signaling pathway
